Organism: Rattus norvegicus
Source: Rat Genome Database disease ontology annotations
Evidence codes: ISO sequence orthology

Genes annotated directly (2):
- Smarca4 (SWI/SNF related BAF chromatin remodeling complex subunit ATPase 4): ISO from CTD; ISO from OMIM; ISO from ClinVar PMID:16199547
- Smarcb1 (SWI/SNF related BAF chromatin remodeling complex subunit B1): ISO from ClinVar

Disease: rhabdoid tumor predisposition syndrome 2
A rhabdoid tumor predisposition syndrome that has material basis in heterozygous germline mutation in the SMARCA4 gene on chromosome 19p13.
Identifier: DOID:0060997
Synonyms: RTPS2
Parent terms: is a rhabdoid tumor predisposition syndrome
